# regulation of neural crest cell differentiation

Organism: Mus musculus
Source: Gene Ontology annotations
Aspect: biological process
Evidence codes: IMP mutant phenotype

Any process that modulates the frequency, rate or extent of neural crest cell differentiation.

Shown not to apply (1):
- Bmpr1a (bone morphogenetic protein receptor, type 1A): involved in, IMP PMID:15073157

Identifier: GO:1905292
Parent terms: is a regulation of stem cell differentiation
Regulates: regulates neural crest cell differentiation
